Disease: frontonasal dysplasia 3
Species: Mus musculus
Database: Rat Genome Database disease ontology annotations
Description: A frontonasal dysplasia that has material basis in homozygous mutation in the ALX1 gene on chromosome 12q21.
Identifier: DOID:0081047
Synonyms: ALX1-RELATED CONDITION; FND3; FRONTONASAL DYSPLASIA - SEVERE MICROPHTHALMIA - SEVERE FACIAL CLEFTING SYNDROME
Parent terms: is a autosomal recessive disease; is a frontonasal dysplasia; is a intellectual disability; is a microphthalmia; is a cleft palate; is a Hypertelorism
Evidence codes: IAGP association of genotype and phenotype; ISO sequence orthology

Genes annotated directly (1):
- Alx1 (ALX homeobox 1): IAGP from MouseDO; ISO from OMIM; ISO from ClinVar PMID:20451171
